pons marginal layer
Mus musculus, Alliance of Genome Resources curated wild-type expression

Identifier: EMAPA:17565
Parent terms: part of pons
Aspect: anatomical structure

Genes expressed here (32):
- Ptprk (protein tyrosine phosphatase receptor type K): (TS23, RNA in situ) PMID:21267068
- Lrrn1 (leucine rich repeat protein 1, neuronal): (TS23, RNA in situ) PMID:21267068
- Satb1 (special AT-rich sequence binding protein 1): (TS23, RNA in situ) PMID:21267068
- Amy (amylase complex): (TS23, RNA in situ) PMID:21267068
- Cdh13 (cadherin 13): (TS23, RNA in situ) PMID:21267068
- Luzp2 (leucine zipper protein 2): (TS23, RNA in situ) PMID:21267068
- Dcc (DCC netrin 1 receptor): (TS23, RNA in situ) PMID:21267068
- Gchfr (GTP cyclohydrolase I feedback regulator): (TS23, RNA in situ) PMID:21267068
- Irx2 (Iroquois homeobox 2): (TS23, RNA in situ) PMID:21267068
- Prox1 (prospero homeobox 1): (TS23, RNA in situ) PMID:21267068
- Atp6v1b1 (ATPase, H+ transporting, lysosomal V1 subunit B1): (TS23, RNA in situ) PMID:21267068
- Rasal2 (RAS protein activator like 2): (TS23, RNA in situ) PMID:21267068
- Washc5 (WASH complex subunit 5): (TS23, RNA in situ) PMID:21267068
- Dnajc6 (DnaJ heat shock protein family (Hsp40) member C6): (TS23, RNA in situ) PMID:21267068
- Notch2 (notch 2): (TS23, RNA in situ) PMID:21267068
- Flrt3 (fibronectin leucine rich transmembrane protein 3): (TS23, RNA in situ) PMID:21267068
- Fign (fidgetin): (TS23, RNA in situ) PMID:21267068
- Pcbp3 (poly(rC) binding protein 3): (TS23, RNA in situ) PMID:21267068
- Atp1b1 (ATPase, Na+/K+ transporting, beta 1 polypeptide): (TS23, RNA in situ) PMID:21267068
- Gba2 (glucosidase beta 2): (TS23, RNA in situ) PMID:21267068
- Kcnip2 (Kv channel-interacting protein 2): (TS23, RNA in situ) PMID:21267068
- Tcerg1l (transcription elongation regulator 1-like): (TS23, RNA in situ) PMID:21267068
- Rnpc3 (RNA-binding region (RNP1, RRM) containing 3): (TS23, RNA in situ) PMID:21267068
- Zfp703 (zinc finger protein 703): (TS23, RNA in situ) PMID:21267068
- Mir466g (microRNA 466g): (TS23, RNA in situ) PMID:21267068
- Spon1 (spondin 1, (f-spondin) extracellular matrix protein): (TS23, RNA in situ) PMID:21267068
- Synpr (synaptoporin): (TS23, RNA in situ) PMID:21267068
- Snca (synuclein, alpha): (TS20, immunohistochemistry) PMID:19885730; (TS22, immunohistochemistry) PMID:19885730; 1 more
- Igsf21 (immunoglobulin superfamily, member 21): (TS23, RNA in situ) PMID:21267068
- Oprl1 (opioid receptor-like 1): (TS23, RNA in situ) PMID:21267068
- Scrn1 (secernin 1): (TS23, RNA in situ) PMID:21267068
- Chd7 (chromodomain helicase DNA binding protein 7): (TS23, RNA in situ) PMID:21267068
